# mitochondrion (GO:0005739)

Organism: Drosophila melanogaster
Source: FlyEnrichr library GO Cellular Component 2018
Set type: genes annotated to a Gene Ontology cellular component

Genes (464):
CG10814, Nmdmc, CG4860, Gdap1, Menl-1, ATPsynO, pr, fh, Ssadh, CG6345, Lrpprc2, Las, pdgy, mfrn, CG4679, Dhfr, mEFTu1, CG8298, mRpS9, bsf, Coa8, ArgRS-m, CG15035, bor, nmdyn-D6,
HtrA2, ATPsyndelta, Letm1, CG31007, CG11562, AGO3, Naxe, Coq4, Cyt-c-d, CysRS-m, Miro, TFAM, ATPsynbeta, mEFTs, ppl, CG5167, tud, PCB, CG13623, Oat, Trxr1, CG33791, Gtpx, CG4611, Acat1,
Cchl, CG15283, dib, ND-SGDH, ClpX, l(3)87Df, ATPsynF, ND-B15, Suv3, Clic, CG4592, ND-49, Miga, Nrd1, Pink1, CG8531, Ttc19, CG5321, CG8517, Adk3, ND-ACP, Sardh, pnut, GluRS-m, CG10340,
hid, Spg7, djl, Etf-QO, DNAlig3, zuc, mRpL22, CG3566, Mtpalpha, mRpL13, ValRS-m, Got2, P32, Hsc70-5, Idh, Dbct, Rfk, bcn92, LysRS, Hsp60A, Mthfs, Sirup, CG33346, Cyp12d1-d, Rim2,
rho-7, Ptpmeg, CG4610, CG14043, Chchd2, P5CS, dnk, L2HGDH, Prx6c, Tcs4, CG5569, larp, CG13018, Fdx1, Sid, dj, CG3819, mEFTu2, UQCR-C2, Opa1, Fum1, Coq6, Ccdc56, nmdyn-D7, ATPsynB,
CG17726, CG30022, mTTF, CG3999, clu, Hsp68, milt, ND-B14, Egm, Cox10, CG5757, Prx5, slmo, CG12479, Cyt-b5-r, Prx6a, ATPsyngamma, Fis1, Gasz, IleRS-m, CG17221, Gdh, whd, Men-b, sesB,
rpr, Etfb, GstZ1, mRpS18B, mIF3, PolrMT, GlyRS, Tom20, CG7024, arg, ND-42, Debcl, Phb2, CG7791, sea, CG34132, yip2, mRpL45, wal, mRpS26, Prx3, Mrm2, CG7920, CG17996, BckdhB,
TrpRS-m, retm, CG14062, prel, CG13771, CG17896, MetRS-m, AlaRS-m, CG6638, CG12895, Roe1, Hsc70-4, CG12896, Kaz1-ORFB, mil, CG12091, mRF1, Hsp60C, D2hgdh, Hsc20, Bcat, Mdh2, Gk1, fig, armi,
sad, bb8, Mitofilin, Porin2, CG1307, AspRS-m, Coq5, Hsp60D, ttm50, Sod2, Gs1, CG6415, CG2124, CG6839, mRpL18, CG17928, mtSSB, Nna1, Tom40, AlaRS, Mpc1, ND-24, CG14120, Aldh, CG1271,
ND-PDSW, Trm1, ND-75, CPT2, CG16935, ECSIT, PolG2, CG31373, mRpL27, LeuRS-m, TppII, spoon, Nubpl, SerRS-m, CG2059, Arc42, mRRF1, CG15390, CG8778, Menl-2, mRpL12, AsnRS-m, CLS, CG14118, mRpL55,
Men, ScpX, GstO2, P5CDh1, beg, Nipsnap, CG1635, CG1638, Tengl1, CG11267, mTerf3, grim, Jhe, Tengl2, CG15093, Pgam5, CG1774, CG14757, Hsp60B, CG3107, CG2604, mRpL37, CG3902, mRpS25, OSCP1,
CG33178, Shmt, Fmo-1, CG3719, Gabat, Rab32, cype, scu, CG18528, ND-13A, PNPase, tomboy40, Acadvl, CG32500, CIA30, CG12917, CG8993, COX6AL, FeCH, pkaap, CG6878, Coprox, CG3626, Tengl4, Alr,
Trap1, Acsf3, l(2)tid, PolG1, CG41128, Gcat, Phb1, Acat2, CG4598, ProRS-m, CG34454, CG42497, CG13601, AlkB, Dic3, sicily, COX4, blw, Cyt-c-p, park, aralar1, Prx6b, ttm2, CG31008, CG8745,
Dhod, CAHbeta, CG43999, CG13564, dare, Ogdh, Dic1, YME1L, ATPsynCF6, dap, CG31244, mRpS31, Scox, Idh3a, GstZ2, GatB, CG14130, Mtpbeta, vib, mldr, Coq8, mRpL33, Lipt1, CG7985, Whamy,
Hsc70-1, Mcad, CG6094, HIPP1, mTerf5, Tmlh, cn, COX8, Mpcp2, porin, CG12379, CG8520, ThrRS, mRpS23, ND-23, Slimp, Pdp, Gk2, Mer, COX7A, CG1640, Tango9, Nap1, CG9410, ifc,
Top3alpha, CG7387, CG12848, mtTFB2, ATPsynD, Dic2, Dcp-1, mRRF2, ttm3, mEFG1, CG4957, ClpP, Adk2, CG7848, MTPAP, Lon, CG13551, Tengl3, HisRS, Sprn, Nadk2, MCU, heix, Idh3g, CG17141,
COX5A, mge, CG14630, SdhA, CG31381, CG8206, AIF, PheRS-m, mtTFB1, mRpL9, CG31278, bonsai, Mdh1, kdn, MagR, Coq2, Shawn, EndoG, Fmo-2, ND-30, Cyt-c1, GLS, Sirt4, isoQC, CG4278,
slgA, mino, Taz, Hsc70-2, CG1907, Rae1, Afg3l2, TyrRS-m, CG3776, CG3021, rswl, shd, CG9547, PTPMT1, Tim17b, mIF2, CG7970, CG9577, Drp1, RFeSP, CG4594, 312, Ttc1, Trxr2, mAcon2,
CG10214, CG43998, mRpL36, Ide, mRpL14, Hibch, GatA, mtDNA-helicase, Dic4, T3dh, CG1750, mAcon1, Tim8, UQCR-C1
